Organism: Drosophila melanogaster
Source: Alliance of Genome Resources disease annotations
Evidence codes: IEA electronic annotation

Associated genes (1):
- dtr (defective transmitter release): implicated via orthology, IEA based on dnaaf1 (Dre)

Disease: testicular germ cell cancer
A testicular cancer that has material basis in germ cells.
Identifier: DOID:5557
Synonyms: germ cell tumor of testis; malignant testicular germ cell neoplasm
Parent terms: is a germ cell cancer; is a testicular cancer
